O-phospho-L-serine:2-oxoglutarate transaminase activity
Escherichia coli K-12, Gene Ontology annotations

Catalysis of the reaction: O-phospho-L-serine + 2-oxoglutarate = 3-phosphonooxypyruvate + L-glutamate.

Identifier: GO:0004648
Synonyms: O-phospho-L-serine:2-oxoglutarate aminotransferase activity
Parent terms: is a transaminase activity
Aspect: molecular function
Evidence codes: IBA biological aspect of ancestor; IDA direct assay; IEA electronic annotation

Genes annotated directly (1):
- serC (phosphoserine/phosphohydroxythreonine aminotransferase): enables, IDA PMID:3518706; IEA; IBA
